# regulation of calcium-mediated signaling (GO:0050848)

Organism: Homo sapiens
Source: miEAA, GO Annotations indirect mature

microRNAs (185):
hsa-miR-548an, hsa-miR-424-5p, hsa-miR-4749-3p, hsa-miR-6830-3p, hsa-miR-4671-3p, hsa-miR-527, hsa-miR-5580-3p, hsa-miR-1290, hsa-miR-7111-3p, hsa-miR-1911-5p, hsa-miR-15a-5p, hsa-miR-598-3p, hsa-miR-6829-3p, hsa-miR-5088-3p, hsa-miR-3192-5p, hsa-miR-9-5p, hsa-miR-8055, hsa-miR-548q, hsa-miR-3127-3p, hsa-miR-4694-3p, hsa-miR-4689, hsa-miR-891b, hsa-miR-6769b-3p, hsa-miR-502-5p, hsa-miR-548m,
hsa-miR-34c-5p, hsa-miR-6858-5p, hsa-miR-6881-3p, hsa-miR-369-3p, hsa-miR-4691-5p, hsa-miR-4778-3p, hsa-miR-6886-3p, hsa-miR-520h, hsa-miR-1261, hsa-miR-7850-5p, hsa-miR-629-3p, hsa-miR-876-5p, hsa-let-7g-3p, hsa-miR-1-3p, hsa-miR-4519, hsa-miR-3157-3p, hsa-miR-1827, hsa-miR-4329, hsa-miR-3150b-3p, hsa-miR-125b-2-3p, hsa-miR-6515-3p, hsa-let-7a-2-3p, hsa-miR-106a-3p, hsa-miR-522-3p, hsa-miR-943,
hsa-miR-6505-5p, hsa-miR-4796-3p, hsa-miR-3613-3p, hsa-miR-6792-3p, hsa-miR-124-3p, hsa-miR-4520-3p, hsa-miR-224-3p, hsa-miR-1236-3p, hsa-miR-1298-3p, hsa-miR-1246, hsa-miR-4793-5p, hsa-miR-1225-3p, hsa-miR-5590-5p, hsa-miR-3926, hsa-miR-19b-2-5p, hsa-miR-204-3p, hsa-miR-6817-3p, hsa-miR-6875-3p, hsa-miR-6791-3p, hsa-miR-510-5p, hsa-miR-186-5p, hsa-miR-4527, hsa-miR-1269b, hsa-miR-532-3p, hsa-miR-6769a-3p,
hsa-miR-1908-3p, hsa-miR-2276-3p, hsa-miR-874-3p, hsa-miR-627-3p, hsa-miR-130b-3p, hsa-miR-4295, hsa-miR-4747-5p, hsa-miR-1279, hsa-miR-130a-3p, hsa-miR-6838-5p, hsa-miR-206, hsa-miR-6503-5p, hsa-miR-5193, hsa-miR-6892-5p, hsa-miR-7110-3p, hsa-miR-6823-5p, hsa-miR-5009-5p, hsa-miR-16-5p, hsa-miR-4301, hsa-miR-15b-5p, hsa-miR-6792-5p, hsa-miR-4439, hsa-miR-877-3p, hsa-miR-148b-3p, hsa-miR-518a-5p,
hsa-miR-330-3p, hsa-miR-8063, hsa-miR-655-3p, hsa-miR-497-5p, hsa-miR-4659b-3p, hsa-miR-302c-5p, hsa-miR-4691-3p, hsa-miR-301b-3p, hsa-miR-4530, hsa-miR-4518, hsa-miR-942-5p, hsa-miR-454-3p, hsa-miR-3680-3p, hsa-miR-1266-5p, hsa-miR-6761-5p, hsa-miR-7851-3p, hsa-miR-4772-3p, hsa-miR-653-5p, hsa-miR-634, hsa-miR-8058, hsa-miR-613, hsa-miR-3141, hsa-miR-6780a-3p, hsa-miR-138-1-3p, hsa-miR-188-3p,
hsa-miR-551b-5p, hsa-miR-550b-2-5p, hsa-miR-548s, hsa-miR-4520-2-3p, hsa-miR-301a-3p, hsa-miR-6873-3p, hsa-miR-4746-3p, hsa-let-7c-3p, hsa-miR-4659a-3p, hsa-miR-5196-5p, hsa-miR-4646-5p, hsa-miR-3677-5p, hsa-miR-619-5p, hsa-miR-6833-3p, hsa-miR-3136-5p, hsa-miR-520g-3p, hsa-miR-4529-3p, hsa-miR-3183, hsa-miR-3167, hsa-miR-938, hsa-miR-7856-5p, hsa-miR-195-5p, hsa-miR-4784, hsa-miR-619-3p, hsa-miR-4279,
hsa-miR-6758-3p, hsa-miR-1470, hsa-miR-3156-3p, hsa-miR-6756-3p, hsa-miR-6850-3p, hsa-miR-3138, hsa-miR-6887-3p, hsa-miR-507, hsa-miR-6765-5p, hsa-miR-4723-3p, hsa-miR-19b-1-5p, hsa-miR-450b-5p, hsa-miR-4314, hsa-miR-3666, hsa-miR-374c-5p, hsa-miR-511-5p, hsa-miR-1269a, hsa-miR-1253, hsa-miR-193b-3p, hsa-miR-6506-5p, hsa-miR-1915-5p, hsa-miR-1304-5p, hsa-miR-890, hsa-miR-493-5p, hsa-miR-6741-5p,
hsa-miR-19a-5p, hsa-miR-6777-3p, hsa-miR-4312, hsa-miR-4251, hsa-miR-4768-5p, hsa-miR-6770-5p, hsa-miR-4280, hsa-miR-1227-3p, hsa-miR-557, hsa-miR-6749-3p
